INTS3 (Homo sapiens): relations recorded in MSigDB transcription factor motif sets

INTS3 has its expression controlled by E2F1; ELK1; ETS1; ETS2; ETV7; GABPA; GABPB1; GABPB2; GATA3; NRF1; PAX4; RFX1; RREB1; RUNX1; SP1; STAT1.